# ABplpaaapa

Organism: Caenorhabditis elegans
Source: Alliance of Genome Resources curated wild-type expression

embryonic cell

Genes expressed here (3):
- egl-18 (Putative transcription factor egl-18): (Nematoda Life Stage, in situ reporter) PMID:11532911
- ten-1 (EGF-like domain-containing protein;Teneurin-1;Tox-GHH domain-containing protein): (Nematoda Life Stage, in situ reporter) PMID:15936327
- elt-6 (Transcription factor elt-6): (Nematoda Life Stage, in situ reporter) PMID:11532911

Identifier: WBbt:0006093
Parent terms: is a embryonic cell
